# parathyroid hormone receptor binding

Organism: Rattus norvegicus
Source: Gene Ontology annotations
Aspect: molecular function
Evidence codes: IDA direct assay

Binding to a parathyroid hormone receptor.

Genes annotated directly (1):
- Pth (parathyroid hormone): enables, IDA PMID:11554727

Identifier: GO:0031856
Parent terms: is a G protein-coupled receptor binding
Child terms with annotated genes: type 1 parathyroid hormone receptor binding (1)
